# Multiple skeletal anomalies

Organism: Homo sapiens
Source: Human Phenotype Ontology gene annotations

Genes with this phenotype in their diseases (4):
- ANAPC1 (anaphase promoting complex subunit 1): Rothmund-Thomson syndrome type 1 (ORPHA:221008, frequent)
- RECQL4 (RecQ like helicase 4): Rothmund-Thomson syndrome type 2 (ORPHA:221016, frequent)
- STAC3 (SH3 and cysteine rich domain 3): Bailey-Bloch congenital myopathy (OMIM:255995)
- TRAPPC2 (trafficking protein particle complex subunit 2): Spondyloepiphyseal dysplasia tarda (ORPHA:93284, very frequent)

Identifier: HP:0005775
Parent terms: is a Skeletal dysplasia
